surrogates
Homo sapiens, Harmonizome dataset GeneRIF Biological Term Annotations

Set type: biological term
Association: gene-biological term associations from literature-supported statements describing functions of genes
Measurement: association by literature curation

Genes (10):
- APOBEC3G (apolipoprotein B mRNA editing enzyme catalytic subunit 3G)
- CDH3 (cadherin 3)
- CTNNB1 (catenin beta 1)
- CYBB (cytochrome b-245 beta chain)
- GLI1 (GLI family zinc finger 1)
- NBN (nibrin)
- NOTCH1 (notch receptor 1)
- PTEN (phosphatase and tensin homolog)
- VIM (vimentin)
- VSNL1 (visinin like 1)
